Organism: Homo sapiens
Source: DisGeNET, curated associations
Class: Disease or Syndrome

Associated genes (11):
- APOE (apolipoprotein E): score 0.40; CTD; 1 papers
- CCL2 (C-C motif chemokine ligand 2): score 0.38; CTD; 1 papers
- AGT (angiotensinogen): score 0.35; CTD; 1 papers
- GSTP1 (glutathione S-transferase pi 1): score 0.33; CTD; 1 papers
- TP53 (tumor protein p53): score 0.33; CTD; 1 papers
- HMOX1 (heme oxygenase 1): score 0.32; CTD; 1 papers
- PLAU (plasminogen activator, urokinase): score 0.31; CTD; 1 papers
- FASLG (Fas ligand): score 0.30; CTD; 1 papers
- PODXL (podocalyxin like): score 0.30; CTD; 1 papers
- CD163 (CD163 molecule): score 0.30; CTD; 1 papers
- MRAS (muscle RAS oncogene homolog): score 0.30; CTD; 1 papers

Disease: Carotid Atherosclerosis
UMLS: C0577631
